# SLITRK3

Organism: Homo sapiens
Source: miEAA, NPInter mature

microRNAs (56):
hsa-miR-337-3p hsa-miR-543 hsa-miR-494-3p hsa-miR-302a-3p hsa-miR-3143 hsa-miR-548d-3p hsa-miR-32-3p hsa-miR-381-3p hsa-miR-650 hsa-miR-320a-3p hsa-miR-625-3p hsa-miR-181a-2-3p hsa-miR-374a-3p hsa-miR-548f-3p hsa-miR-320b hsa-miR-548u hsa-miR-1258 hsa-miR-582-3p hsa-miR-600 hsa-miR-589-3p hsa-miR-548a-3p hsa-miR-548x-3p hsa-miR-4317 hsa-miR-1827 hsa-miR-651-5p
hsa-miR-30d-3p hsa-miR-30e-3p hsa-miR-3136-5p hsa-miR-300 hsa-miR-520a-3p hsa-miR-204-5p hsa-miR-144-3p hsa-miR-30b-3p hsa-miR-1323 hsa-miR-548o-3p hsa-miR-34b-3p hsa-miR-323a-3p hsa-miR-338-3p hsa-miR-1284 hsa-miR-216b-5p hsa-miR-30a-3p hsa-miR-34c-3p hsa-miR-3153 hsa-miR-556-3p hsa-miR-146a-3p hsa-miR-885-3p hsa-miR-30c-1-3p hsa-miR-4275 hsa-miR-320c hsa-miR-374b-3p
hsa-miR-9-3p hsa-miR-4257 hsa-miR-203a-3p hsa-miR-525-3p hsa-miR-320d hsa-miR-548e-3p
